Organism: Homo sapiens
Source: Harmonizome dataset GWAS Catalog SNP-Phenotype Associations 2025
Set type: phenotype
Association: gene-phenotype associations by manual GWAS curation
Measurement: genetic association by data aggregation from genome-wide association and other genetic association studies

Genes (44):
HFE, TF, MUSK, RAB6B, DUOX2, SLC17A2, PRRG2, H2AC1, SCGN, SLC38A1, SLC40A1, HGFAC, TFRC, SERPINA1, HBS1L, RRBP1, H4C7, H2BC11, H3C7, F5, CARMIL1, TMPRSS6, TMEM108, MYRF, B3GNT2,
COMMD1, PRSS16, KLHL27, MAST2, EPHB1, ACP3, CPNE4, LMLN, BRINP3, IQCJ-SCHIP1, SCHIP1, THSD7A, DNAJC13, SLC44A4, WDR75, CCDC17, GPBP1L1, CSF3R, GRIK3

Set: Iron status biomarkers (total iron binding capacity)
Link: http://www.ebi.ac.uk/efo/EFO_0006334
